Gene list: Ventral cochlear nucleus
Species: Mus musculus
Database: Enrichr library Allen Brain Atlas
Set type: genes expressed above or below the brain average in a brain structure
Resource: http://www.brain-map.org/

Up-regulated or higher (301):
Ackr5, Agpat2, Abcb7, CYP4F12, Ccl1, Synrg, Clec4n, Fgf2, Mthfd1l, Pvalb, Scp2, Glb1l2, Antxrl, Gprc5c, Itih1, Kcnq4, Rbmx, Ildr1, P2ry13, Fkbp7, Zp2, Lpxn, Mpp7, S1pr3, Fbxl21,
C2ORF40, Tmcc3, Hoxc5, Tcl1, Serpinb9, Dnajc19, Cfap57, Or1n2, Aga, Grxcr2, Rhbdf2, Ube2t, Bnc2, Taf1d, Adgrf2, Slc6a18, Emx2, C8b, Rptn, Styk1, Folr1, Adamtsl5, Fam180a, ZNF267, Ccl20,
Nudt7, Lif, Otud7b, Itih2, Stk17b, Cldn1, Nol10, Eps8l1, Mob3b, SLCO1A2, Pcna, Acer2, Hmgcs2, Pgpep1, Lpp, Osgin1, Nat2, Tekt4, Slc25a31, Ca7, TTC30A, Col9a3, Cyp39a1, C3ORF18, Slmap,
Id1, Wdr55, Hp, Sprr3, Lrg1, Prap1, Hoxd8, Smc1b, Mei1, Zfp42, Sspo, Osbpl1a, Anxa9, Ldaf1, Gpr119, Txnip, Slc2a5, Etnk2, Sec13, Slc44a3, Pggt1b, Slco4a1, Plin2, Ankrd29, Sult1c2,
Popdc1, Renbp, CYP4A22, Snx24, Kng1, Gata3, Fbxo40, Serpinf1, Nrarp, Cabp2, Ccdc117, Or51s1, Cd48, Rtel1, Igf2bp2, Fbln5, Carns1, Cep70, Cntn5, Alpl, Runx3, Sned1, Ube3b, Unc13d, Pygm,
Stk24, Tlx1, C10ORF76, Cnga2, Sephs2, LOC81691, Cdh3, Fzd9, Gzma, Phox2b, Dcaf4, Fmn1, Unc119b, Sostdc1, Cyp27a1, Ntrk1, Foxd1, Actr6, Fank1, Mex3a, Tsfm, Asb11, Fbln7, Cryba2, Slc12a7,
Nek2, Cxcr5, Bpifc, Ube2d2a, Ucp1, Prelid2, Arhgef12, Cldn2, Pkn2, Mmrn2, Aqp5, Scnn1b, Ndp, Ccdc63, Elf2, Cysltr1, Timd4, Notch2, Rtl4, Ngfr, Chrna9, Sema7a, Xkr8, Adgrf3, Or52b4,
Crisp2, Lsamp, Ezr, Wipf1, Hand1, Eng, Cryz, Kcnj13, Tfpi2, Pitx3, Acot12, Acad10, Lrat, Inhbb, Tdrd9, Pou2f3, Hpdl, Rhog, Sds, Tssc4, TMEM110-MUSTN1, Hal, Dipk1c, TP53BP2, Adgrg4,
Rec8, Fam110c, Cenph, Tor3a, Svep1, Adgrg3, Slc39a2, Il1a, Ptger4, Fignl1, Sox6, Lep, Lrrc8a, Cdc37, Foxd4, Slc6a12, Nrm, Slc2a10, Ncr1, Arid5a, Pnma3, Kank2, Cdh17, KIAA1614, Pik3c2a,
Gnat3, Zfp488, Pla2g6, CXORF65, Nedd9, Il6, Fmo4, Guca2a, Spatc1, Slc22a14, Rpusd4, C19ORF25, Mcoln3, Vwa5b1, Hoga1, Scamp4, ACSM2A, Fbxw10, Adcy7, Ms4a3, Wdr86, Enpp6, Nrtn, Grb7, Rorc,
Nnmt, Pparg, Card9, Pgls, Tek, Ptpn6, Taf5, Mtrr, Nbr1, Or9q1, Atad2b, S100a8, Ppip5k2, Wdsub1, Vsx1, Acy1, Etv2, C1ORF100, DAZ2, Gnpnat1, C6ORF165, Pax9, Pomc, Atp4a, Stil,
Ccdc85a, Otop2, Lgals3, Grin3b, Ppp1r27, Nfe2, Pcolce, Eef1akmt2, C12ORF71, Mageb1, Cox4i2, Tmem120b, Marchf3, Cdh15, Fam161a, Gldn, Or51b6, Grtp1, Slc22a4, Creb5, As3mt, Hpgd, Gosr1, Mafb, C15ORF43,
Tmem101

Down-regulated or lower (300):
Aatf, Actr2, Actr8, Adam15, Adcyap1r1, Aff4, Agl, Akap11, Alg5, Hap1, Arl16, Arl6ip5, Arnt2, Arvcf, Astn1, Atat1, Ate1, Atg9b, Atp13a2, Atp8a1, B3GNT1, B4galnt2, Bank1, Bbs4, Begain,
Bhlhb9, Bmf, Brd1, Brd3, Brd9, C11ORF73, C19ORF66, C6ORF62, Cacna1e, Cacna2d1, Camk2b, Camkk1, Camsap3, Cd200, Cd2ap, Cdh10, Cdh13, Cdh8, Cdk10, Cdk4, Celf4, Chd5, Chfr, Chuk, Clcn1,
Clcnkb, Cnnm1, Cnpy3, Cntn6, Commd10, Cpne6, Cr1l, Creg2, Creld2, Crhbp, Csmd3, Cspg5, Cul4b, Dalrd3, Dbndd2, Dbr1, Ddost, Denr, Dguok, Dhx9, Dohh, Dolpp1, Donson, Dpp10, Dusp11,
Dynll1, Dyrk1b, Ehd2, Eif2s2, Esd, Exoc3, Exosc5, Faf2, Fam50a, Farsb, Fbxl2, Fbxo10, Fbxo25, Flna, Flt3l, Fscn1, Fubp3, Fxyd6, Fyb1, Galnt13, Ganab, Gap43, Garnl3, Gdf3, Gnao1,
Golm2, Gpm6a, Gpr107, Grb2, Grid1, Grik2, Grin3a, Gtf3c2, Gtpbp4, Hdgfl3, Helt, Hnrnpab, Hspa2, Htatip2, Ica1l, Ids, Ift172, Itgb1, Jag2, Jpt1, Kcnn3, Khsrp, Klhl7, Klhl9, Kpnb1,
L1cam, L3mbtl1, Lasp1, Lhfpl4, Lin28b, Lmod3, LOC728392, Lrrc4b, Lrrc7, Lrtm2, Ly6h, Lyrm4, Madd, Man1b1, Map2k1, Mapk11, Mapkbp1, Mapt, Mbd6, Mboat7, Mecp2, Med12l, Mmp13, Morn1, Mrpl50,
Myef2, Ncoa5, Drg1, Nfatc2, Nfrkb, Nlgn1, Nlgn3, Nme2, Npdc1, Nrxn1, Nsa2, Nsf, Ntrk2, Nub1, Nudcd1, Nudt11, Nup205, Nxph1, Olfm2, Oprl1, Oscp1, Ostm1, P4htm, Pabpn1, Pacs1,
Pafah1b1, Pam, Pcdh11x, Pcdh19, Pcdhga11, Pcnp, Pdlim7, Pdp1, Pdpk1, Pdxp, Pgrmc1, Phka1, Phlpp2, Pias2, Pim2, Pitx1, Plp2, Pnoc, Pnrc1, Ppp1cb, Ppp2r5d, Prkce, Prop1, Prrc2b, Psd,
Psme1, Ptov1, Ptpn5, Ptprg, Ptpro, Ptprs, Pym1, Rab21, Rab3gap1, Rab40b, Rasgef1a, Rasgrf2, Rer1, Rgma, Rhov, Rnf168, Rpgr, Rpl17, Rpl37a, Rprd1b, Rps6ka4, Rrp15, Rtl1, Scn2b, Scn3b,
Sdf4, Set, Setd5, Sez6l, Sgcb, Sgsm2, Sh3glb2, Shc3, Sim2, Sirpa, Slc1a4, Slc24a3, Slc6a1, Slc7a4, Slc8a1, Slf2, Smarca1, Spock3, Spred3, Srebf2, Srp14, Srsf1, Srsf11, Srsf3, St8sia3,
Stard4, Strn4, Sub1, Susd2, Syt1, Tafa5, Tcerg1l, Tet2, Tfe3, Timcc, Timm23, Timp2, Tll2, Tm9sf2, Tmem201, Tmem33, Tmem50a, Trerf1, Trp53bp1, Trub2, Ttc7, Ttyh3, Tub, Tusc3, Txndc17,
Ube2q2, Ube2z, Unc13a, Urm1, Usp27x, Usp29, Vapa, Vgf, Vstm2b, Wac, Wdr37, Wdr6, Wipi2, Wrnip1, Xpnpep1, Zcchc12, Zeb1, Zfp513, Zfp74, Zfr2, Zmym2, Zmym5, ZNF3, ZNF483, ZNF804B
